Set: DNA-directed RNA polymerase I complex
Species: Homo sapiens
Database: Enrichr library Jensen COMPARTMENTS
Set type: proteins located in a subcellular compartment
Resource: http://compartments.jensenlab.org/

Genes (12):
POLR1A, POLR1B, POLR1C, POLR1D, POLR1E, POLR1G, POLR1H, POLR2E, POLR2F, POLR2H, POLR2K, POLR2L
